pm8(WBbt:0004302)
Caenorhabditis elegans, WormEnrichr library Anatomic Associations WormBase 2018

Set type: genes associated with an anatomical structure

Genes (30):
hmgr-1, inx-2, K05B2.2, eat-5, inx-10, rga-3, sap-49, inx-7, myrf-1, cbs-1, aff-1, unc-32, lam-3, cdh-4, inx-9, ceh-24, gly-11, ooc-5, gly-2, inx-8, lev-11, tbx-2, inx-20, pnc-1, ref-1,
let-60, inx-3, inx-11, pax-1, unc-129
